Amino acid/polyamine transporter I
Homo sapiens, Harmonizome dataset InterPro Predicted Protein Domain Annotations

Link: https://www.ebi.ac.uk/interpro/entry/IPR002293
Set type: protein domain
Association: protein-protein domain associations by sequence similarity to domain signatures
Measurement: association by computational motif search

Genes (13):
- SLC7A1 (solute carrier family 7 member 1)
- SLC7A10 (solute carrier family 7 member 10)
- SLC7A11 (solute carrier family 7 member 11)
- SLC7A13 (solute carrier family 7 member 13)
- SLC7A14 (solute carrier family 7 member 14)
- SLC7A2 (solute carrier family 7 member 2)
- SLC7A3 (solute carrier family 7 member 3)
- SLC7A4 (solute carrier family 7 member 4)
- SLC7A5 (solute carrier family 7 member 5)
- SLC7A6 (solute carrier family 7 member 6)
- SLC7A7 (solute carrier family 7 member 7)
- SLC7A8 (solute carrier family 7 member 8)
- SLC7A9 (solute carrier family 7 member 9)
